Organism: Caenorhabditis elegans
Source: Gene Ontology annotations
Aspect: biological process
Further genes annotated only to more specific terms: 541
Evidence codes: IEA electronic annotation; IMP mutant phenotype

Genes annotated directly (3):
- lim-6 (LIM/homeobox protein lim-6): involved in, IEA
- msi-1 (RNA-binding protein Musashi homolog 1): involved in, IMP PMID:24630719
- ttx-3 (LIM/homeobox protein ttx-3): involved in, IEA

GO term: nervous system process
An organ system process carried out by any of the organs or tissues of the neurological system.
Identifier: GO:0050877
Synonyms: neurological system process; neurophysiological process
Parent terms: is a system process
Child terms with annotated genes: sensory perception (428); transmission of nerve impulse (1); cognition (58); neuromuscular process (5); chemical synaptic transmission, postsynaptic (66)
